Guide to Pharmacology Protein Ligands of Receptors
Organism: Homo sapiens
Source: Harmonizome
Protein ligand-receptor interactions curated by experts

RSPO2: LGR4, LGR5, LGR6
  R-spondin 2. R-spondins (RSPOs), such as RSPO2, are secreted proteins that regulate beta-catenin (CTNNB1; MIM 116806) signaling (Kim et al., 2006 [PubMed 16357527]).[supplied by OMIM, Mar 2008] (NCBI Entrez Gene Database, 340419)
NPFF: MAS1, NPFFR1, NPFFR2
  neuropeptide FF-amide peptide precursor. FMFRamide-related protein precursor plays a role in the regulation of heart rate and blood pressure and the modulation of morphine-induced antinociception. FMRFAL encodes a preproprotein which is cleaved to form two active peptides with similar function. [provided by RefSeq, Jul 2008] (NCBI Entrez Gene Database, 8620)
PTH2: PTH1R, PTH2R
  parathyroid hormone 2. TIP39 is related to parathyroid hormone (PTH; MIM 168450) and PTH-related protein (PTHRP; MIM 168470) and is a ligand for PTH receptor-2 (PTHR2; MIM 601469) (John et al., 2002 [PubMed 11861531]).[supplied by OMIM, Mar 2008] (NCBI Entrez Gene Database, 113091)
OSTN: NPR3
  osteocrin.  (NCBI Entrez Gene Database, 344901)
CCL4: CCR1, CCR5
  chemokine (C-C motif) ligand 4. The protein encoded by this gene is a mitogen-inducible monokine and is one of the major HIV-suppressive factors produced by CD8+ T-cells. The encoded protein is secreted and has chemokinetic and inflammatory functions. [provided by RefSeq, Dec 2012] (NCBI Entrez Gene Database, 6351)
GAL: GALR1, GALR2, GALR3
  galanin/GMAP prepropeptide. Galanin is small neuropeptide that functions as a cellular messenger within the central and peripheral nervous systems, modulating diverse physiologic functions (Mechenthaler, 2008 [PubMed 18500643]).[supplied by OMIM, Jan 2009] (NCBI Entrez Gene Database, 51083)
NMU: NMUR1, NMUR2
  neuromedin U.  (NCBI Entrez Gene Database, 10874)
CXCL16: CXCR6
  chemokine (C-X-C motif) ligand 16.  (NCBI Entrez Gene Database, 58191)
INSL5: RXFP3, RXFP4
  insulin-like 5. The protein encoded by this gene contains a classical signature of the insulin superfamily and is highly similar to relaxin 3 (RLN3/INSL7). [provided by RefSeq, Jul 2008] (NCBI Entrez Gene Database, 10022)
CX3CL1: CX3CR1
  chemokine (C-X3-C motif) ligand 1.  (NCBI Entrez Gene Database, 6376)
CXCL10: CCR3, CXCR3
  chemokine (C-X-C motif) ligand 10. This antimicrobial gene encodes a chemokine of the CXC subfamily and ligand for the receptor CXCR3. Binding of this protein to CXCR3 results in pleiotropic effects, including stimulation of monocytes, natural killer and T-cell migration, and modulation of adhesion molecule expression. [provided by RefSeq, Sep 2014] (NCBI Entrez Gene Database, 3627)
QRFP: QRFPR
  pyroglutamylated RFamide peptide. The P518 precursor protein can be processed into several RF (arg-phe)-amide peptides, including P518. RF-amide peptides share a common C-terminal motif and are involved in cell signaling through G protein-coupled receptors (Jiang et al., 2003 [PubMed 12714592]).[supplied by OMIM, Mar 2008] (NCBI Entrez Gene Database, 347148)
CSF3: CSF1R, CSF3R
  colony stimulating factor 3 (granulocyte). The protein encoded by this gene is a cytokine that controls the production, differentiation, and function of granulocytes. The active protein is found extracellularly. Alternatively spliced transcript variants have been described for this gene. [provided by RefSeq, May 2010] (NCBI Entrez Gene Database, 1440)
NDP: FZD4
  Norrie disease (pseudoglioma). This gene encodes a secreted protein with a cystein-knot motif that activates the Wnt/beta-catenin pathway. The protein forms disulfide-linked oligomers in the extracellular matrix. Mutations in this gene result in Norrie disease and X-linked exudative vitreoretinopathy. [provided by RefSeq, Feb 2009] (NCBI Entrez Gene Database, 4693)
PYY: NPY1R, NPY2R, NPY4R, NPY5R
  peptide YY. The protein encoded by this gene is proteolytically processed to release a peptide that inhibits pancreatic secretion and mobility in the gut. Rare variations in this gene could increase susceptibility to obesity. [provided by RefSeq, Jul 2010] (NCBI Entrez Gene Database, 5697)
